Organism: Homo sapiens
Source: Enrichr library Rummagene signatures
Set type: gene sets mined from supplementary tables of open-access papers
Resource: https://rummagene.com/

Labelled up (24):
ATP2B4, BATF, DCTPP1, PLGRKT, SBNO2, AFF1, JAK3, MTHFD2, STOM, TAF4B, IKZF1, EXOSC5, SPATS2L, FAM184A, NUCB1, PAICS, ETV6, BATF3, GPRIN3, KDSR, SOD2, F5, NME1, ZNRF1

Set: PMC9327741-Table 1.xlsx-Table S4 UP By IL-6-Supplementary Table 4 Genes Up-Regulated In Response To IL-6
Study: PMC9327741
